cellular response to camptothecin
Rattus norvegicus, Gene Ontology annotations

Any process that results in a change in state or activity of a cell (in terms of movement, secretion, enzyme production, gene expression, etc.) as a result of a camptothecin stimulus.

Identifier: GO:0072757
Synonyms: cellular response to CPT
Parent terms: is a cellular response to alkaloid; is a cellular response to alcohol; is a response to camptothecin
Aspect: biological process
Evidence codes: IDA direct assay; IEA electronic annotation; ISO sequence orthology

Genes annotated directly (6):
- Blm (BLM RecQ like helicase): involved in, IEA; ISO
- Fancb (FA complementation group B): acts upstream of or within, ISO
- Nedd8 (NEDD8 ubiquitin like modifier): involved in, IDA PMID:14557245
- Rad51 (RAD51 recombinase): involved in, ISO
- Recql5 (RecQ like helicase 5): acts upstream of or within, ISO
- Spidr (scaffold protein involved in DNA repair): involved in, ISO
